Organism: Homo sapiens
Source: miEAA, GO Annotations indirect mature

microRNAs (165):
hsa-miR-1915-3p, hsa-miR-129-5p, hsa-miR-6761-3p, hsa-miR-7703, hsa-miR-124-3p, hsa-miR-4252, hsa-miR-3689d, hsa-miR-1266-5p, hsa-miR-939-3p, hsa-miR-3141, hsa-miR-3191-5p, hsa-miR-580-3p, hsa-miR-6720-5p, hsa-miR-642a-5p, hsa-miR-6083, hsa-miR-4293, hsa-miR-4725-5p, hsa-miR-548ar-3p, hsa-miR-186-3p, hsa-miR-4802-5p, hsa-miR-509-3-5p, hsa-miR-759, hsa-miR-548a-3p, hsa-miR-4797-5p, hsa-miR-502-5p,
hsa-miR-663a, hsa-miR-330-5p, hsa-miR-17-5p, hsa-miR-4753-5p, hsa-miR-153-5p, hsa-miR-873-3p, hsa-miR-6860, hsa-miR-148a-3p, hsa-miR-30d-5p, hsa-miR-378j, hsa-miR-4433a-3p, hsa-miR-6516-5p, hsa-miR-6770-5p, hsa-miR-590-3p, hsa-miR-2467-5p, hsa-miR-4279, hsa-miR-5582-3p, hsa-miR-498-5p, hsa-miR-508-5p, hsa-miR-3160-3p, hsa-miR-518c-5p, hsa-miR-766-3p, hsa-miR-4722-5p, hsa-miR-4311, hsa-miR-4739,
hsa-miR-4782-5p, hsa-miR-6808-5p, hsa-miR-6512-3p, hsa-miR-6824-3p, hsa-miR-3975, hsa-miR-4649-3p, hsa-miR-5090, hsa-miR-106b-5p, hsa-miR-6764-5p, hsa-miR-744-5p, hsa-miR-4487, hsa-miR-5586-3p, hsa-miR-509-5p, hsa-miR-4768-3p, hsa-miR-6885-3p, hsa-miR-1184, hsa-miR-519d-3p, hsa-miR-3157-5p, hsa-miR-6777-3p, hsa-miR-6827-3p, hsa-miR-510-5p, hsa-miR-486-3p, hsa-miR-2277-3p, hsa-miR-3187-5p, hsa-miR-521,
hsa-miR-6851-5p, hsa-miR-1253, hsa-miR-4534, hsa-miR-548f-3p, hsa-miR-340-3p, hsa-miR-6764-3p, hsa-miR-298, hsa-miR-4477a, hsa-miR-4756-5p, hsa-miR-1255a, hsa-miR-1285-3p, hsa-miR-1178-5p, hsa-miR-665, hsa-miR-485-5p, hsa-miR-6772-3p, hsa-miR-6840-3p, hsa-miR-7160-5p, hsa-miR-3180-5p, hsa-miR-548av-3p, hsa-miR-20a-5p, hsa-miR-942-5p, hsa-miR-126-5p, hsa-miR-6892-3p, hsa-miR-4793-3p, hsa-miR-4667-3p,
hsa-miR-6499-3p, hsa-miR-196a-3p, hsa-miR-6884-5p, hsa-miR-1827, hsa-miR-3121-3p, hsa-miR-150-5p, hsa-miR-4518, hsa-miR-1908-5p, hsa-miR-4418, hsa-miR-143-5p, hsa-miR-5003-5p, hsa-miR-30e-5p, hsa-miR-2276-5p, hsa-miR-455-3p, hsa-miR-6868-3p, hsa-miR-6893-5p, hsa-miR-1321, hsa-miR-3672, hsa-miR-612, hsa-miR-1248, hsa-miR-377-5p, hsa-miR-1237-3p, hsa-miR-3944-5p, hsa-miR-4726-3p, hsa-miR-6888-5p,
hsa-miR-5189-5p, hsa-miR-4478, hsa-miR-1976, hsa-miR-1306-5p, hsa-miR-3929, hsa-miR-16-5p, hsa-miR-558, hsa-miR-20b-5p, hsa-miR-6775-5p, hsa-miR-122-5p, hsa-miR-30a-5p, hsa-miR-548e-3p, hsa-miR-1255b-5p, hsa-miR-6864-3p, hsa-miR-1250-3p, hsa-miR-6086, hsa-miR-5706, hsa-miR-4695-5p, hsa-miR-100-3p, hsa-miR-6768-3p, hsa-miR-3664-3p, hsa-miR-6787-5p, hsa-miR-940, hsa-miR-4290, hsa-let-7a-5p,
hsa-miR-326, hsa-miR-8082, hsa-miR-26b-5p, hsa-miR-30b-5p, hsa-miR-454-3p, hsa-miR-93-5p, hsa-miR-548e-5p, hsa-miR-6744-5p, hsa-miR-92b-3p, hsa-miR-548az-3p, hsa-miR-30c-5p, hsa-miR-335-5p, hsa-miR-3188, hsa-miR-512-5p, hsa-miR-6839-5p

microRNA set: protein O-linked fucosylation (GO:0036066)
